Gene set: cell morphogenesis involved in neuron differentiation (GO:0048667)
Species: Drosophila melanogaster
Database: FlyEnrichr library GO Biological Process GeneRIF
Set type: genes linked to the term through PubMed papers that mention both

Genes (12):
- B52 (B52)
- Myc (Myc)
- D (Dichaete)
- Hira (hira)
- fru (fruitless)
- mid (midline)
- BRWD3 (BRWD3)
- DIP2 (DISCO Interacting Protein 2)
- yem (yemanuclein)
- pum (pumilio)
- SoxN (SoxNeuro)
- stc (shuttle craft)
